Gene list: Abnormal Long-Term Depression MP:0001898
Species: Mus musculus
Database: Enrichr library MGI Mammalian Phenotype Level 4 2024
Set type: genes associated with a phenotype
Resource: http://www.informatics.jax.org/

Genes (20):
Cyfip1, Efnb3, Cdk5r1, Nrgn, Camk2b, Grin2b, ARMCX5-GPRASP2, Slc8a2, Fmr1, Cd247, Camk2a, Bace1, Foxp2, Rims1, Slc24a2, Shank3, Cbln1, Nr2f1, Cpeb3, Arhgef6
